Disease: gonadoblastoma
Species: Xenopus tropicalis
Database: Alliance of Genome Resources disease annotations
Description: A cell type benign neoplasm that is composed_of a mixture of gonadal elements, such as large primordial germ cells, immature Sertoli cells or granulosa cells of the sex cord, and gonadal stromal cells (which comprises the granulosa, theca, and fibrocyte cells).
Identifier: DOID:3301
Synonyms: gonadoblastomas
Parent terms: is a cell type benign neoplasm; is a endocrine organ benign neoplasm; is a blastoma; is a 46,XY complete gonadal dysgenesis; is a Germ Cell and Embryonal Neoplasms; is a Gonadal Tissue Neoplasms
Evidence codes: IEA electronic annotation

Associated genes (3):
- alpi.2 (alkaline phosphatase, intestinal, gene 2): implicated via orthology, IEA based on PHO8 (Sce)
- alpl (alkaline phosphatase, liver/bone/kidney): implicated via orthology, IEA based on PHO8 (Sce)
- alpi (alkaline phosphatase, intestinal, gene 1): implicated via orthology, IEA based on PHO8 (Sce)
